# DHRS4

Organism: Homo sapiens
Source: miEAA, NPInter mature

microRNAs (14):
hsa-miR-1262, hsa-miR-28-3p, hsa-miR-1257, hsa-miR-29a-3p, hsa-miR-708-3p, hsa-miR-452-3p, hsa-miR-3139, hsa-miR-661, hsa-miR-3176, hsa-miR-3153, hsa-miR-873-5p, hsa-miR-4257, hsa-miR-3065-3p, hsa-miR-194-3p
